Organism: Mus musculus
Source: miEAA, GO Annotations indirect mature

microRNAs (22):
- mmu-miR-466k
- mmu-miR-1187
- mmu-miR-511-3p
- mmu-miR-1198-5p
- mmu-miR-466d-5p
- mmu-miR-297a-5p
- mmu-miR-466a-5p
- mmu-miR-466p-5p
- mmu-miR-136-5p
- mmu-miR-466l-5p
- mmu-miR-466i-5p
- mmu-miR-149-5p
- mmu-miR-541-5p
- mmu-miR-15a-5p
- mmu-miR-297b-5p
- mmu-miR-324-3p
- mmu-miR-466e-5p
- mmu-miR-675-3p
- mmu-miR-30e-5p
- mmu-miR-9-5p
- mmu-miR-297c-5p
- mmu-miR-425-5p

microRNA set: taurine:sodium symporter activity (GO:0005369)
